# basal body patch

Organism: Macaca mulatta
Source: Gene Ontology annotations
Aspect: cellular component
Evidence codes: IEA electronic annotation

The region in the apical portion of multiciliated epithelial cells where the ciliary basal bodies cluster.

Genes annotated directly (1):
- ACTG1 (actin gamma 1): located in, IEA

Identifier: GO:0120220
Synonyms: centriolar patch
Parent terms: is a cellular anatomical structure; part of apical part of cell
